SOX1 (Homo sapiens): relations recorded in curated interaction databases

SOX1 interacts with CIAO1 (IntAct/BioGRID) [PMID 24981860]; CTNNB1 (BioGRID/HPRD) [PMID 15110721, 22767186]; LIN28A (IntAct) [PMID 34816099]; SFMBT1 (IntAct/BioGRID) [PMID 24981860]; SOX2 (BioGRID) [PMID 30442713, 34732716]; SOX5 (IntAct/BioGRID) [PMID 28514442, 33961781]; STAT3 (IntAct) [PMID 20929579]; ZRANB1 (BioGRID) [PMID 35944360].